pigment granule maturation
Homo sapiens, Gene Ontology annotations

Steps required to form a membrane-bounded organelle into a pigment granule containing pigment. Maturation is a developmental process, independent of morphogenetic (shape) change, that is required for a cell or structure to attain its fully functional state.

Identifier: GO:0048757
Parent terms: is a developmental maturation; is a cellular pigment accumulation; part of pigment cell differentiation
Child terms with annotated genes: endosome to pigment granule transport (11)
Aspect: biological process
Evidence codes: IMP mutant phenotype

Genes annotated directly (1):
- CD63 (CD63 molecule): involved in, IMP PMID:21962903

Further genes annotated to more specific terms (10):
- AP1M1 (adaptor related protein complex 1 subunit mu 1)
- BLOC1S6 (biogenesis of lysosomal organelles complex 1 subunit 6)
- AP3D1 (adaptor related protein complex 3 subunit delta 1)
- BLOC1S5 (biogenesis of lysosomal organelles complex 1 subunit 5)
- BLOC1S3 (biogenesis of lysosomal organelles complex 1 subunit 3)
- ANKRD27 (ankyrin repeat domain 27)
- RAB38 (RAB38, member RAS oncogene family)
- AP1G1 (adaptor related protein complex 1 subunit gamma 1)
- OCA2 (OCA2 melanosomal transmembrane protein)
- RAB32 (RAB32, member RAS oncogene family)
